Organism: Mus musculus
Source: MSigDB 2026.2.Mm, Reactome pathways

Members (25):
- Rfc4 (replication factor C (activator 1) 4)
- Msh2 (mutS homolog 2)
- Ctnnbl1 (catenin, beta like 1)
- Rfc5 (replication factor C (activator 1) 5)
- Rps27a (ribosomal protein S27A)
- Ubc (ubiquitin C)
- Rfc3 (replication factor C (activator 1) 3)
- Rev1 (REV1, DNA directed polymerase)
- Pcna (proliferating cell nuclear antigen)
- Aicda (activation-induced cytidine deaminase)
- Mlh1 (mutL homolog 1)
- Exo1 (exonuclease 1)
- Uba52rt (ubiquitin A-52 residue ribosomal protein fusion product 1, retrotransposed)
- Polh (polymerase (DNA directed), eta (RAD 30 related))
- Mad2l2 (MAD2 mitotic arrest deficient-like 2)
- Rev3l (REV3 like, DNA directed polymerase zeta catalytic subunit)
- Pms2 (PMS1 homolog2, mismatch repair system component)
- Rfc2 (replication factor C (activator 1) 2)
- Msh6 (mutS homolog 6)
- Rfc1 (replication factor C (activator 1) 1)
- Ubb (ubiquitin B)
- Uba52 (ubiquitin A-52 residue ribosomal protein fusion product 1)
- Mcm3ap (minichromosome maintenance complex component 3 associated protein)
- Apex2 (apurinic/apyrimidinic endonuclease 2)
- Pold2 (polymerase (DNA directed), delta 2, regulatory subunit)

Gene set: REACTOME_SOMATIC_HYPERMUTATION_OF_IMMUNOGLOBULIN_GENES
Somatic hypermutation of immunoglobulin genes
Exact source: R-MMU-9938024
